Organism: Mus musculus
Source: Gene Ontology annotations
Aspect: biological process
Evidence codes: IEA electronic annotation; IGI genetic interaction; IMP mutant phenotype; ISO sequence orthology; ISS sequence or structural similarity

Genes annotated directly (8):
- Rhoq (ras homolog family member Q): involved in, IEA; ISO
- Lrrk2 (leucine-rich repeat kinase 2): involved in, IEA; ISO
- Rab23 (RAB23, member RAS oncogene family): involved in, ISS; ISO
- Ak3 (adenylate kinase 3): involved in, IEA; ISO
- Ak4 (adenylate kinase 4): involved in, IEA
- Ampd2 (adenosine monophosphate deaminase 2): involved in, IMP PMID:22212473; IGI with Ampd3 PMID:23911318
- Ampd3 (adenosine monophosphate deaminase 3): involved in, IMP PMID:23078545; IGI with Ampd2 PMID:23911318
- Gtpbp1 (GTP binding protein 1): involved in, ISS; ISO; IEA

Genes annotated directly: involved in, ISO (4):
1700009N14Rik Gimap7 Rasl2-9 Rhoa

Genes annotated directly: involved in, ISS; IEA; ISO (6):
- Entpd7 (ectonucleoside triphosphate diphosphohydrolase 7)
- Efl1 (elongation factor like GTPase 1)
- Ran (RAN, member RAS oncogene family)
- Gnai3 (G protein subunit alpha i3)
- Opa1 (OPA1, mitochondrial dynamin like GTPase)
- Mfn1 (mitofusin 1)

Further genes annotated to more specific terms (11):
Nme4, Pnp, Nme2, Nme6, Nme3, Nme1, Impdh2, Impdh1, Nme7, Nme9, Nme5

GO term: GTP metabolic process
The chemical reactions and pathways involving GTP, guanosine triphosphate.
Identifier: GO:0046039
Synonyms: GTP metabolism
Parent terms: is a nucleoside triphosphate metabolic process; is a purine ribonucleotide metabolic process; is a purine ribonucleoside triphosphate metabolic process
Child terms with annotated genes: GTP biosynthetic process (11)
